# tryptanthrine

Organism: Homo sapiens
Source: Harmonizome dataset CTD Gene-Chemical Interactions
Set type: chemical
Association: gene-chemical associations by manual literature curation
Measurement: association by literature curation

An organic heterotetracyclic compound that has formula C15H8N2O2. (Chemical Entities of Biological Interest Ontology, CHEBI_9768)

Genes (9):
- ABCB1 (ATP binding cassette subfamily B member 1)
- TP53 (tumor protein p53)
- NEFH (neurofilament heavy chain)
- CCND3 (cyclin D3)
- CCND1 (cyclin D1)
- MYCN (MYCN proto-oncogene, bHLH transcription factor)
- CDK6 (cyclin dependent kinase 6)
- CDK4 (cyclin dependent kinase 4)
- MAP2 (microtubule associated protein 2)

Link: http://ctdbase.org/detail.go?type=chem&acc=C046243
